GO term: regulation of calcium ion transport
Species: Gallus gallus
Database: Gene Ontology annotations
Description: Any process that modulates the frequency, rate or extent of the directed movement of calcium ions into, out of or within a cell, or between cells, by means of some agent such as a transporter or pore.
Identifier: GO:0051924
Synonyms: regulation of calcium transport
Parent terms: is a regulation of metal ion transport
Regulates: regulates calcium ion transport
Child terms with annotated genes: negative regulation of calcium ion transport (10); positive regulation of calcium ion transport (24); regulation of calcium ion import (12); regulation of calcium ion import into sarcoplasmic reticulum (1); regulation of calcium ion transmembrane transport (39); regulation of store-operated calcium entry (8)
Aspect: biological process
Evidence codes: IBA biological aspect of ancestor; IEA electronic annotation; ISS sequence or structural similarity

Genes annotated directly (2):
- CASR (calcium sensing receptor): involved in, IBA
- PLN (phospholamban): involved in, ISS; IEA

Genes annotated directly: involved in, IEA (4):
ANK2, CACNA2D1, GRIN3B, ORAI1

Further genes annotated to more specific terms (62):
SPG7 TRDN TRPV2 GSTO2 PACSIN3 WFS1 CALML3 YWHAE PLPP4 LOC107050773 ANXA2 P2RX4 SESTD1 PDGFRB SLC8B1 TRPC3 ATP1B1 FKBP1A AKAP6 KCNK16 AFG3L2 PTK2B CALM1 PLCG1 CAPN3
EGF STIM2 SLC30A1 CASQ2 CEMIP STC1 CACNG1 CALM2 CAV3 CLIC2 CTNNB1 INPP5K CACNA1D HOMER1 CAV1 CACNB2 GRAMD2 TMEM38A FYN LGALS3 A0A8V0X7R9 BANK1 CBARP P2RX7 CACNA1C
SARAF MYLK RYR2 GPER1 THY1 EFHB HOMER2 SELENON PSEN2 DMD F2RL3 GCG
